Organism: Homo sapiens
Source: Harmonizome dataset DisGeNET Gene-Disease Associations
Set type: disease
Association: gene-disease associations curated from genetic association studies
Measurement: genetic association by data aggregation from genome-wide association and other genetic association studies

Genes (225):
FSHB, LMF1, NUCB2, SAT1, TXNRD2, ATP6V1A, FHL1, PIK3CA, MDM2, MYH7, FITM2, SCD, RNASEH2B, MFN2, ATP6V1E1, KCNJ6, DES, GH1, GATAD1, AKT2, CAP2, PSEN1, ARTN, LIPE, TNNC1,
USP8, PSMB8, CSRP3, HLA-B, CD59, ALB, TNNI3, MYH6, MTHFR, REEP1, POLR3A, HDAC3, PCYT1A, PPCS, TTN, LAMA4, SREBF1, DDOST, REN, TCAP, FGFR1, FETUB, FGF21, CAVIN1, SLC25A24,
CRP, NR3C1, MYPN, PTPRC, LPL, B4GALT7, ESR2, LHB, SLC29A1, COL3A1, PPARA, TCP1, SLC16A2, AGPAT1, RBM20, GPC3, IL18, FAS, CXCL8, PMM2, IGF1, TPM1, GOT2, CD38, DMD,
ADIPOQ, FHL2, SLC29A3, BSCL2, SERPINE1, ARL15, EBF1, NDUFA13, RNASEH2A, TNF, SAMHD1, ADAR, CDKN1C, ANGPTL4, TAF1A, INSR, TMPO, IL1A, CASP3, APOE, CCL3, PLIN1, VCL, PAEP, PDGFRB,
DOLK, ZMPSTE24, AGL, FGF19, LEP, EGF, PARP2, AGRP, AGPAT2, KRAS, PLN, ATP6V0A2, ADIPOR2, NEXN, NR3C2, LMNA, OTULIN, IL6, ADIPOR1, PIK3CB, CIDEC, PSEN2, EMD, PCK1, IFIH1,
PIK3CG, TYMS, FKTN, PDAP1, DAPK3, RETN, BANF1, SMUG1, IL7R, ZGPAT, IL10, CDH23, LONP1, CNOT3, TREX1, CLMP, FUCA1, SDHA, ANKRD1, FBN1, DIO2, BAG3, GMNN, TNNT2, PTPN22,
IGF1R, METTL9, DLGAP1, ACTC1, CCL2, LDB3, PTPN6, RBP2, DSG2, GRN, PIK3CD, HLA-DPB1, SLC28A3, NEDD8, PML, STAB2, INS, CRABP2, POLD1, PPARG, NPY, FSHR, LEPR, PRDM16, TAFAZZIN,
FABP4, CTNNB1, PNPLA2, RAF1, SLC28A2, SLC29A2, SPRTN, RP9, SYNE1, ANGPTL3, HFE, CD68, ACTB, CACNA1S, CRYAB, PSMB9, NR0B2, CNBP, FOS, FERMT2, FLNA, IL1B, MMRN1, PIK3R1, IFNG,
RARRES2, XYLT2, SLC28A1, PSMB4, LPIN2, PREP, APOC3, WRN, ABCC9, RBM28, MYBPC3, LPIN1, NEBL, ESR1, REG3A, TMEM43, SGCD, IL4, SYNE2, CAV1, SCN5A, GADD45A, RNASEH2C, LMNB2, ACTN2

Set: Lipodystrophy
Link: https://www.disgenet.org/browser/0/1/0/C0494360
